# Enterocytes, Gut

Organism: Drosophila melanogaster
Source: singleCellBase
Tissue: Gut

Markers, PMID 31915294 (1):
- ribosomes

Markers, PMID 31915294 (1):
- betaTry (betaTrypsin)

Markers, PMID 31915294 (1):
betaTry

Markers, PMID 31915294 (1):
betaTry

Markers, PMID 31915294 (2):
Amy-d, Amy-p

Markers, PMID 31915294 (2):
lab, Vha100-4

Markers, PMID 31915294 (1):
PGRP-SC2

Markers, PMID 31915294 (2):
- PGRP-SC1a (Peptidoglycan recognition protein SC1a)
- PGRP-SC1b (Peptidoglycan recognition protein SC1b)

Markers, PMID 31915294 (1):
lambdaTry

Markers, PMID 31915294 (1):
lambdaTry

Markers, PMID 31915294 (1):
lambdaTry

Markers, PMID 31915294 (4):
Alp2 Alp4 Oatp58Dc Smvt

Markers, PMID 31915294 (2):
- Jon99Ciii (Jonah 99Ciii)
- low UMI

Markers, PMID 31915294 (2):
- low UMI
- Jon99Cii (Jonah 99Cii)

Subtypes: DEC; AEC1; AEC2; AEC3; AEC4; MEC; LFC; PEC1; PEC2; PEC3; EC-like1; EC-like2; EC-like3
Papers: A cell atlas of the adult Drosophila midgut
